Kinase: LYN (LYN proto-oncogene, Src family tyrosine kinase)
Species: Homo sapiens
Database: KEA3, PhosphoSitePlus 2021 library
Content: substrates from PhosphoSitePlus

Substrates (40):
- ABL1 (ABL proto-oncogene 1, non-receptor tyrosine kinase)
- ACLY (ATP citrate lyase)
- AKAP8 (A-kinase anchoring protein 8)
- BCR (BCR activator of RhoGEF and GTPase)
- BTK (Bruton tyrosine kinase)
- CASP8 (caspase 8)
- CBL (Cbl proto-oncogene)
- CD19 (CD19 molecule)
- CDK4 (cyclin dependent kinase 4)
- CDKN1B (cyclin dependent kinase inhibitor 1B)
- CSF2RB (colony stimulating factor 2 receptor subunit beta)
- DAPP1 (dual adaptor of phosphotyrosine and 3-phosphoinositides 1)
- FCGR2A (Fc gamma receptor IIa)
- FCGR2B (Fc gamma receptor IIb)
- FCGR2C (Fc gamma receptor IIc (gene/pseudogene))
- GCSAM (germinal center associated signaling and motility)
- HCLS1 (hematopoietic cell-specific Lyn substrate 1)
- IKBKB (inhibitor of nuclear factor kappa B kinase subunit beta)
- IKBKG (inhibitor of nuclear factor kappa B kinase regulatory subunit gamma)
- IRF5 (interferon regulatory factor 5)
- LASP1 (LIM and SH3 protein 1)
- LAT2 (linker for activation of T cells family member 2)
- LY96 (lymphocyte antigen 96)
- LYN (LYN proto-oncogene, Src family tyrosine kinase)
- MCM7 (minichromosome maintenance complex component 7)
- NMT1 (N-myristoyltransferase 1)
- PEAK1 (pseudopodium enriched atypical kinase 1)
- PPP1R8 (protein phosphatase 1 regulatory subunit 8)
- PTEN (phosphatase and tensin homolog)
- PTGS2 (prostaglandin-endoperoxide synthase 2)
- PTPN6 (protein tyrosine phosphatase non-receptor type 6)
- RGS16 (regulator of G protein signaling 16)
- RMDN3 (regulator of microtubule dynamics 3)
- SLAMF1 (signaling lymphocytic activation molecule family member 1)
- SLC4A1 (solute carrier family 4 member 1 (Diego blood group))
- SOCS1 (suppressor of cytokine signaling 1)
- SYK (spleen associated tyrosine kinase)
- TRIM28 (tripartite motif containing 28)
- WAS (WASP actin nucleation promoting factor)
- YY1 (YY1 transcription factor)
